hindgut morphogenesis
Mus musculus, Gene Ontology annotations

The process in which the anatomical structures of the hindgut are generated and organized.

Identifier: GO:0007442
Parent terms: is a anatomical structure morphogenesis; part of digestive tract morphogenesis; part of hindgut development
Child terms with annotated genes: embryonic hindgut morphogenesis (5)
Aspect: biological process
Evidence codes: IGI genetic interaction; IMP mutant phenotype

Genes annotated directly (4):
- Gli2 (GLI-Kruppel family member GLI2): acts upstream of or within, IGI with Gli3 PMID:11485934; IMP PMID:11485934
- Gli3 (GLI-Kruppel family member GLI3): acts upstream of or within, IGI with Gli2 PMID:11485934
- Shh (sonic hedgehog signaling molecule): acts upstream of or within, IMP PMID:11485934
- Wnt5a (WNT family member 5A): acts upstream of or within, IMP PMID:18804104

Further genes annotated to more specific terms (5):
Dact1 Hoxd13 Tcf7l2 Tcf7 Hoxa13
